Gene list: depdc5
Organism: Homo sapiens
Source: Harmonizome dataset GeneRIF Biological Term Annotations
Set type: biological term
Association: gene-biological term associations from literature-supported statements describing functions of genes
Measurement: association by literature curation
DEP domain containing 5. This gene encodes a member of the IML1 family of proteins involved in G-protein signaling pathways. The mechanistic target of rapamycin complex 1 (mTORC1) pathway regulates cell growth by sensing the availability of nutrients. The protein encoded by this gene is a component of the GATOR1 (GAP activity toward Rags) complex which inhibits the amino acid-sensing branch of the mTORC1 pathway. Mutations in this gene are associated with autosomal dominant familial focal epilepsy with variable foci. A single nucleotide polymorphism in an intron of this gene has been associated with an increased risk of hepatocellular carcinoma in individuals with chronic hepatitis C virus infection. Alternative splicing results in multiple transcript variants. [provided by RefSeq, Mar 2014] (NCBI Entrez Gene Database, 9681)

Genes (5):
- MICA (MHC class I polypeptide-related sequence A)
- MTOR (mechanistic target of rapamycin kinase)
- IL10RB (interleukin 10 receptor subunit beta)
- ACP7 (acid phosphatase 7, tartrate resistant (putative))
- DEPDC5 (DEP domain containing 5, GATOR1 subcomplex subunit)
